CREM (cAMP responsive element modulator)
Homo sapiens, ChEA3 tissue library, circulatory

Content: genes co-expressed with the factor in samples of this tissue

Co-expressed genes (300):
ICOS, P2RY10, EREG, RPL6P27, AL645728.1, CD247, NCF1C, RP11-486A14.1, AC002075.4, RP11-325O24.5, SNRPFP1, RP11-345J4.6, CXCR6, BATF, AC079922.2, RUNX3, TPSB2, RP11-543P15.1, SH2D2A, NBPF17P, AC093826.1, AP001052.1, CD2, AC090602.2, RP3-423B22.5,
PBX4, RP11-389O22.4, RP11-553E24.1, COX7A2P2, RP11-208P4.1, PA2G4P4, RP11-332E4.1, RP11-325E5.4, RP11-445N18.3, AC073610.5, RP11-67P15.1, AC145141.1, RPL34P1, RP11-20O24.1, RPS27P14, ZNF157, RP11-346C16.4, AC007383.6, RPS27P25, RPL23AP89, RP11-75L1.2, AC098614.1, GPR183, GZMK, RP11-402P6.3,
RP11-402P6.4, RP11-175B9.3, AC004953.1, RP5-1052M9.1, WFDC8, RPL37P25, NPM1P27, UGT2B4, AC019129.1, DBIP1, RP1-232L24.1, CALM1P1, SAP18P2, RPL11P5, RPL17P2, ZEB2P1, CTB-2L9.1, RPL7P60, RPS20P24, RP3-507I15.1, RP11-1079K10.1, RPL32P28, RPL12P47, RPS7P6, RPS20P21,
PTMAP8, IGHVII-44-3, RPL23AP69, ATP1B4, AC093106.6, SUN3, RP11-360D2.2, STAT4, PIK3R6, RP11-25I15.1, MGC2752, RP11-351E7.2, FASLG, RP11-6C10.1, RP11-283C24.2, CTD-3193K9.1, RP11-415I12.1, CTD-2218G20.1, CTD-2186M15.1, CST7, DTHD1, RP11-53I6.1, ASZ1, CTC-340A15.1, NBPF9,
FAUP2, RP11-347C18.1, ARHGAP9, RP11-434J24.2, AC013404.1, IL1RN, RP11-269C4.1, EXD1, RPS27P23, IGHVII-23-1, RP11-377K22.2, AC009413.2, ZSCAN10, CTB-47B8.1, CD6, RPS20P2, CD96, RP5-1106E3.1, RPS27P22, RPL34P31, AL049758.2, ELOBP1, STMND1, RP3-476K8.4, RP11-405L18.4,
RP11-435F13.2, GJB2, ODCP, RP11-402L1.12, ELOBP2, AC093142.2, EIF4A1P13, TMPRSS7, CD48, LSMEM1, AC007347.1, CALM1P2, BCL11B, AL691477.1, RPL31P50, RP11-339A11.1, RP11-289K10.1, RP11-19G24.2, FANCD2OS, RP4-654H19.2, RP11-195C7.2, RPL21P43, RP11-115A15.2, RPL36AP55, RPL17P51,
RP11-126M14.1, RP11-79E3.1, ELOCP2, SPATA31A7, RPL10P14, RPL34P6, RP1-249H1.3, RP11-1042B17.2, NEU4, CTD-3214H19.12, RP11-416H1.1, AP000936.1, RPL34P3, RP5-837I24.5, NBPF2P, CTD-2301A4.1, ELOCP29, FTH1P10, P2RY8, RP11-496H15.2, OR4A14P, RP11-543B16.1, RPL3P13, CCL5, MIA,
RP11-57C19.2, RPS18P13, UBBP1, AC079354.6, AC079741.2, RPS20P10, GZMH, PIWIL1, RPL10P3, RP1-181J22.1, IL12RB1, RP11-302F12.1, RPL23AP27, RPL37AP8, AP006285.1, AP006285.2, SAMSN1, HCST, BIK, H3P44, RPL23AP91, ATP5MKP1, SELENOK, TPRG1, RPL37P15,
DIRAS2, PAEP, RP11-366M4.1, RP13-130D24.1, GPR132, AL355480.4, GZMB, AL928654.7, RPL7P29, RP11-227H15.7, EEF1DP6, RP11-69L16.5, RP11-10F11.4, RP11-435P24.2, CYP17A1, LINC03040, AC098831.4, RPL34P34, FTH1P11, RPL17P22, RPS20P1, RP11-291H24.1, RP11-1042B17.1, RP11-216N21.2, PTPN22,
WNT10A, HLA-DRA, CIR1P1, RP11-397E7.2, FTLP6, H3-5, RPL34P18, RP11-302F12.4, RP11-147K6.2, RP11-390K5.1, RPS5P2, RP11-331G2.6, RP11-218F4.2, MORF4L1P5, CTD-2027G2.1, SLC36A3, CORO1A, RP11-507M3.1, MTND3P25, RPSAP12, RP11-388B24.4, RPS3P1, CLEC2D, RP11-416L21.1, COXFA4L3,
RPL23AP73, RP11-166B14.1, CYCSP35, CTB-1048E9.7, FAM178B, FAR2P3, CALCB, CD52, RP1-102E24.9, RPL23AP38, IL10, CD5, RPL3P4, H3-3B, RP11-606M12.1, RP11-8P13.1, RP11-193H5.8, RPL41P2, CTD-2061E19.1, AC093716.1, LIN28B, RPL23AP46, RP5-1056L3.3, RPS3AP42, PSMA6P2,
AC092933.4, RP11-254A17.1, SLIRP-OT1, RP11-50D9.1, FOSB, ADAM1B, PLA2G2C, AC010677.5, NBPF19, KRT8P30, RP11-344H11.5, CTB-63M22.1, HDC, RGPD1, AL049794.1, AC097713.5, AC007881.4, RGS2, CLEC5A, RPL23AP19, EEF1A1P41, RPL30P5, AC024082.4, RP11-447H19.4, RP11-438P9.1
